Set: MYOG_myocyte_mm9_2 (part 1 of 3)
Species: Mus musculus (genes given as human orthologs)
Database: Harmonizome dataset ENCODE Transcription Factor Binding Site Profiles
Set type: transcription factor binding site profile
Association: gene-transcription factor binding site profile associations by binding of transcription factor near transcription start site of gene in cell line
Measurement: transcription factor DNA-binding by ChIP-seq

Genes (6800):
A4GALT, AACS, AAGAB, AAMDC, AARD, AASDH, AATF, ABCA2, ABCB10, ABCB4, ABCB6, ABCB8, ABCB9, ABCC10, ABCC4, ABCC9, ABCD4, ABCE1, ABCF1, ABCF2, ABCF3, ABHD1, ABHD10, ABHD12, ABHD13,
ABHD14A, ABHD14B, ABHD15, ABHD16A, ABHD16B, ABHD17B, ABHD17C, ABHD2, ABHD5, ABHD6, ABHD8, ABI1, ABI2, ABL2, ABLIM2, ABLIM3, ABRACL, ABRAXAS2, ABT1, ABTB1, ABTB2, ABTB3, ACAD10, ACADL, ACADS,
ACADSB, ACADVL, ACAP2, ACAP3, ACAT1, ACAT2, ACBD3, ACBD4, ACD, ACE, ACER2, ACER3, ACHE, ACIN1, ACKR5, ACO1, ACO2, ACOT11, ACOT12, ACOT7, ACP2, ACP4, ACSL1, ACSL4, ACSS1,
ACSS3, ACTA1, ACTA2, ACTB, ACTC1, ACTL6A, ACTMAP, ACTN1, ACTN3, ACTN4, ACTR10, ACTR1A, ACTR2, ACTR3, ACTR3B, ACTR5, ACTR8, ACTRT3, ACVR1B, ACVR2A, ACVR2B, ADAM10, ADAM12, ADAM15, ADAM17,
ADAM19, ADAM2, ADAM32, ADAM9, ADAMTS1, ADAMTS14, ADAMTS16, ADAMTS17, ADAMTS2, ADAMTS5, ADAMTS6, ADAMTS7, ADAMTS8, ADAMTSL2, ADAMTSL3, ADAMTSL5, ADAP1, ADAT2, ADCK1, ADCK2, ADCY5, ADCY7, ADCY8, ADCY9, ADCYAP1R1,
ADD1, ADD3, ADGRA2, ADGRA3, ADGRB2, ADGRE5, ADGRG2, ADGRG3, ADGRG6, ADGRL1, ADGRL3, ADH5, ADI1, ADIPOR1, ADK, ADM2, ADNP, ADNP2, ADO, ADORA2B, ADPGK, ADPRH, ADPRM, ADPRS, ADRA1D,
ADRA2A, ADRA2B, ADRB1, ADRB2, ADRM1, ADSL, ADSS1, ADSS2, AEBP2, AFAP1, AFAP1L1, AFAP1L2, AFDN, AFF1, AFG1L, AFG2A, AFG2B, AFG3L1P, AFG3L2, AFTPH, AGAP1, AGAP3, AGBL3, AGFG1, AGFG2,
AGGF1, AGK, AGL, AGO1, AGO2, AGO3, AGO4, AGPAT2, AGPAT3, AGPAT5, AGRN, AGTPBP1, AGTRAP, AHCTF1, AHCY, AHCYL1, AHDC1, AHI1, AHNAK, AHSA1, AHSA2P, AIF1L, AIG1, AIMP1, AIMP2,
AIRE, AJM1, AJUBA, AK3, AK4, AK5, AKAIN1, AKAP1, AKAP10, AKAP12, AKAP13, AKAP5, AKAP9, AKIP1, AKNA, AKR1B1, AKR7A2, AKT1, AKT2, AKTIP, ALCAM, ALDH18A1, ALDH1A3, ALDH2, ALDH3B1,
ALDH3B2, ALDH4A1, ALDH7A1, ALDOA, ALG1, ALG10B, ALG11, ALG12, ALG2, ALG3, ALG5, ALG6, ALK, ALKAL2, ALKBH3, ALKBH5, ALKBH7, ALMS1, ALOX5, ALPK3, ALPL, ALS2CL, ALX1, AMACR, AMD1,
AMD1P2, AMDHD1, AMDHD2, AMER1, AMFR, AMIGO1, AMIGO2, AMMECR1L, AMOTL2, AMPD2, AMPD3, ANAPC10, ANAPC13, ANAPC2, ANAPC5, ANGPTL2, ANGPTL4, ANGPTL6, ANKDD1B, ANKEF1, ANKH, ANKHD1, ANKIB1, ANKLE1, ANKLE2,
ANKMY2, ANKRA2, ANKRD1, ANKRD11, ANKRD12, ANKRD13A, ANKRD13B, ANKRD13C, ANKRD13D, ANKRD16, ANKRD2, ANKRD22, ANKRD23, ANKRD27, ANKRD28, ANKRD33B, ANKRD34B, ANKRD37, ANKRD40, ANKRD46, ANKRD49, ANKRD50, ANKRD52, ANKRD6, ANKRD63,
ANKRD9, ANKS1A, ANKS3, ANO1, ANO10, ANO8, ANP32A, ANP32B, ANTXR2, ANXA5, ANXA6, AP1AR, AP1B1, AP1G1, AP1M1, AP1S2, AP1S3, AP2A1, AP2A2, AP2B1, AP3M1, AP3S1, AP4B1, AP4S1, AP5B1,
AP5M1, AP5S1, AP5Z1, APBA1, APBA3, APBB1, APBB2, APC, API5, APLN, APOA1, APOA5, APOBEC2, APOLD1, APP, APPBP2, APPL1, APPL2, AQP11, AQP5, AQP6, AR, ARB2A, ARC, ARCN1,
AREG, ARF3, ARF4, ARF6, ARFGAP1, ARFGAP2, ARFGEF1, ARFGEF2, ARFIP1, ARGLU1, ARHGAP10, ARHGAP17, ARHGAP18, ARHGAP20, ARHGAP21, ARHGAP23, ARHGAP24, ARHGAP26, ARHGAP28, ARHGAP33, ARHGAP35, ARHGAP39, ARHGAP42, ARHGAP44, ARHGAP45,
ARHGDIG, ARHGEF1, ARHGEF10, ARHGEF10L, ARHGEF17, ARHGEF28, ARHGEF37, ARHGEF4, ARHGEF40, ARID1A, ARID1B, ARID2, ARID3A, ARID4A, ARID5A, ARID5B, ARIH1, ARK2C, ARK2N, ARL1, ARL10, ARL2, ARL4A, ARL4C, ARL4D,
ARL5A, ARL5B, ARL5C, ARL6IP5, ARL6IP6, ARMC1, ARMC10, ARMC5, ARMC6, ARMC8, ARMC9, ARMCX1, ARMCX4, ARMH3, ARNT, ARPC2, ARPC4, ARRB1, ARRB2, ARRDC1, ARRDC2, ARSB, ARSJ, ARV1, ARVCF,
ASAH1, ASAP1, ASAP3, ASB1, ASB10, ASB16, ASB2, ASB3, ASB5, ASB7, ASCC2, ASCC3, ASCL2, ASCL5, ASF1A, ASIC1, ASIC3, ASIC4, ASNS, ASNSD1, ASPDH, ASPH, ASPHD1, ASPHD2, ASPM,
ASRGL1, ASS1, ASTL, ASXL1, ASXL2, ASXL3, ATAD1, ATAD2, ATAD2B, ATAT1, ATE1, ATF1, ATF2, ATF3, ATF5, ATF6B, ATF7, ATF7IP, ATG10, ATG101, ATG12, ATG13, ATG16L1, ATG16L2, ATG3,
ATG4B, ATG4C, ATG5, ATG9B, ATIC, ATL1, ATL2, ATL3, ATM, ATMIN, ATOH1, ATOH7, ATOH8, ATOSA, ATP10A, ATP10D, ATP11B, ATP11C, ATP13A1, ATP13A2, ATP13A3, ATP1A1, ATP1A2, ATP1B1, ATP1B2,
ATP1B3, ATP23, ATP2A1, ATP2A2, ATP2B1, ATP2B3, ATP2C2, ATP5F1A, ATP5F1D, ATP5F1E, ATP5MC2, ATP5MC3, ATP5ME, ATP5MG, ATP6AP1, ATP6V0A1, ATP6V0A2, ATP6V0B, ATP6V0D1, ATP6V0E2, ATP6V1A, ATP6V1B2, ATP6V1C1, ATP6V1F, ATP6V1G2,
ATP6V1H, ATP7B, ATP8A1, ATP9B, ATPAF1, ATPAF2, ATPSCKMT, ATR, ATRN, ATRNL1, ATXN1, ATXN10, ATXN2, ATXN2L, ATXN7L1, ATXN7L2, ATXN7L3, ATXN7L3B, AUH, AUP1, AURKA, AVL9, AVPI1, AVPR1A, AXIN1,
AXL, AZI2, AZIN1, B3GALNT1, B3GALT4, B3GALT6, B3GAT2, B3GLCT, B3GNT1, B3GNT2, B3GNT7, B3GNT8, B3GNT9, B4GALNT1, B4GALNT2, B4GALNT4, B4GALT1, B4GALT2, B4GALT4, B4GALT5, B4GALT6, B4GALT7, BAALC, BABAM2, BACC1,
BACH1, BACH2, BAG3, BAG4, BAG5, BAHD1, BAIAP2L1, BAIAP2L2, BANF1, BANP, BAP1, BARHL1, BAX, BAZ1A, BAZ1B, BAZ2A, BBC3, BBIP1, BBLN, BBOF1, BBS12, BBS2, BCAR1, BCAR3, BCAT2,
BCCIP, BCL11A, BCL2, BCL2L11, BCL2L12, BCL2L13, BCL2L2, BCL6, BCL6B, BCL7A, BCL7C, BCL9L, BCOR, BCR, BDKRB2, BDP1, BEAN1, BECN1, BEND3, BEND6, BET1L, BFAR, BFSP1, BHLHE23, BHLHE40,
BHLHE41, BICC1, BICD1, BICDL1, BID, BIK, BIN1, BIN2, BIRC2, BIRC6, BKGD, BLOC1S1, BLOC1S3, BLTP1, BLVRB, BMF, BMP2, BMP2K, BMP3, BMP6, BMP8A, BMP8B, BMPR1A, BMPR2, BNC2,
BNIP2, BNIP3, BNIP3L, BOD1L1, BOK, BOLA3, BOP1, BORA, BORCS5, BORCS6, BPI, BPNT1, BPNT2, BRAF, BRAP, BRCA2, BRD1, BRD2, BRD3, BRD4, BRD7, BRF1, BRICD5, BRIX1, BRMS1L,
BRPF3, BRSK2, BRWD1, BSG, BST2, BTAF1, BTBD10, BTBD18, BTBD19, BTBD2, BTBD3, BTBD7, BTBD8, BTBD9, BTF3, BTF3L4, BTG1, BTG3, BYSL, BZW2, C10orf105, C10orf88, C11orf24, C11orf68, C11orf71,
C11orf86, C11orf91, C12orf42, C12orf56, C14orf119, C15orf40, C15orf61, C15orf62, C16orf54, C16orf90, C17orf75, C19orf25, C19orf47, C19orf67, C1GALT1, C1GALT1C1, C1orf159, C1orf174, C1orf198, C1orf21, C1orf35, C1orf74, C1QBP, C1QL1, C1QL3,
C1QTNF3, C20orf173, C21orf91, C2CD2, C2CD2L, C2CD4A, C2CD4C, C2CD4D, C2CD5, C2orf68, C2orf72, C3orf70, C3orf80, C4orf36, C4orf46, C5orf22, C5orf24, C6orf120, C6orf47, C6orf62, C6orf89, C7orf57, C8orf58, C8orf82, C9orf40,
C9orf72, C9orf78, C9orf85, CA2, CA7, CAAP1, CAB39, CABLES1, CABP1, CACNA1A, CACNA1B, CACNA1H, CACNA1S, CACNA2D1, CACNB1, CACNB2, CACNB3, CACNB4, CACNG2, CACNG3, CACTIN, CACYBP, CAD, CADM1, CADM4,
CAGE1, CALCOCO1, CALHM6, CALM1, CALM2, CALM3, CALML3, CALML4, CALR, CALY, CAMK1D, CAMK2A, CAMK2B, CAMK2D, CAMK2G, CAMK2N1, CAMK2N2, CAMK4, CAMKK1, CAMKMT, CAMSAP1, CAMTA2, CAND1, CAND2, CANX,
CAP2, CAPN1, CAPN2, CAPN5, CAPN7, CAPNS1, CAPRIN1, CAPZA1, CARD10, CARD19, CARHSP1, CARM1, CARMIL1, CARNS1, CARS1, CASK, CASKIN1, CASP9, CASQ2, CAST, CASTOR2, CASZ1, CAT, CATSPER2, CATSPERD,
CATSPERZ, CAV3, CAVIN1, CAVIN3, CBARP, CBFA2T3, CBLB, CBLN1, CBR1, CBR3, CBS, CBX3, CBX6, CBX7, CBY1, CC2D1B, CCAR1, CCBE1, CCDC107, CCDC117, CCDC122, CCDC124, CCDC126, CCDC134, CCDC142,
CCDC146, CCDC148, CCDC157, CCDC166, CCDC184, CCDC25, CCDC3, CCDC30, CCDC38, CCDC43, CCDC47, CCDC50, CCDC59, CCDC6, CCDC71, CCDC71L, CCDC8, CCDC85C, CCDC88A, CCDC88C, CCDC9, CCDC91, CCDC92, CCDC9B, CCM2,
CCN1, CCN2, CCN4, CCNB2, CCNC, CCND1, CCND3, CCNDBP1, CCNE2, CCNG2, CCNH, CCNJ, CCNJL, CCNL1, CCNL2, CCNO, CCNQP1, CCNT2, CCNY, CCNYL1, CCPG1, CCR10, CCSER2, CCT4, CCT5,
CCT7, CD109, CD151, CD164, CD24, CD248, CD276, CD2AP, CD302, CD47, CD55, CD63, CD81, CD82, CD83, CD9, CDC14A, CDC14B, CDC16, CDC23, CDC25A, CDC25B, CDC25C, CDC34, CDC37,
CDC40, CDC42, CDC42BPB, CDC42BPG, CDC42EP1, CDC42EP3, CDC42SE1, CDC42SE2, CDC50A, CDC50B, CDC7, CDC73, CDCA2, CDCA4, CDCA5, CDCP2, CDH11, CDH13, CDH15, CDH2, CDH22, CDH24, CDIP1, CDIPT, CDK11B,
CDK13, CDK14, CDK16, CDK17, CDK2, CDK20, CDK2AP2, CDK4, CDK5, CDK5R1, CDK5R2, CDK6, CDK8, CDK9, CDKL2, CDKL3, CDKN1B, CDKN1C, CDKN2AIP, CDKN2C, CDKN3, CDNF, CDPF1, CDS1, CDS2,
CDT1, CDV3, CDX2, CEBPA, CEBPB, CEBPD, CECR2, CELF6, CELSR2, CEMIP2, CENPB, CENPI, CENPP, CEP104, CEP120, CEP126, CEP152, CEP295, CEP350, CEP41, CEP63, CEP68, CEP70, CEP72, CEP76,
CEP78, CEP83, CEP85L, CERCAM, CERK, CERKL, CERS1, CERS2, CERS3, CERS5, CERT1, CFAP184, CFAP20, CFAP298, CFAP299, CFAP418, CFAP52, CFAP58, CFAP69, CFD, CFL1, CFL2, CGAS, CGGBP1, CGNL1,
CGREF1, CGRRF1, CH25H, CHAC1, CHAF1B, CHAMP1, CHCHD1, CHCHD10, CHCHD3, CHCHD4, CHCHD5, CHCHD6, CHD1L, CHD3, CHD4, CHD6, CHD7, CHD9, CHERP, CHFR, CHGB, CHIC2, CHID1, CHKA, CHKB,
CHLSN, CHMP3, CHMP4B, CHMP7, CHORDC1, CHPF, CHPT1, CHRAC1, CHRD, CHRM3, CHRNA1, CHRNB1, CHRNB2, CHRND, CHRNG, CHST10, CHST11, CHST15, CHST2, CHST3, CHST7, CHSY1, CHSY3, CHTOP, CHUK,
CIAO1, CIAO3, CIAPIN1, CIART, CIDEA, CILK1, CILP2, CIMAP1B, CIMAP1C, CINP, CIPC, CIRBP, CISD2, CISD3, CITED1, CITED2, CITED4, CIZ1, CKAP2, CKB, CKM, CKS2, CLBA1, CLCC1, CLCF1,
CLCN2, CLCN3, CLCN4, CLCN6, CLCN7, CLCNKA, CLDN11, CLDN12, CLDN23, CLDN3, CLDN5, CLDN6, CLEC11A, CLGN, CLIC1, CLIC4, CLIP1, CLIP3, CLK3, CLK4, CLMB, CLOCK, CLPP, CLPSL2, CLPTM1L,
CLTB, CLTC, CLU, CMAS, CMBL, CMIP, CMPK1, CMPK2, CMSS1, CMTM7, CMTR1, CMTR2, CNBD2, CNBP, CNIH1, CNIH2, CNIH3, CNKSR1, CNKSR3, CNN2, CNN3, CNNM2, CNNM3, CNNM4, CNOT6,
CNOT6L, CNPPD1, CNPY3, CNST, CNTN1, CNTN2, CNTN5, CNTROB, COA4, COA5, COA7, COA8, COASY, COBL, COBLL1, COCH, COG2, COG5, COG6, COG7, COG8, COL11A2, COL12A1, COL16A1, COL18A1,
COL23A1, COL24A1, COL2A1, COL4A1, COL4A2, COL5A1, COL6A2, COL7A1, COLGALT1, COLGALT2, COMMD10, COMMD3, COMMD5, COMMD7, COMP, COMT, COMTD1, COP1, COPG2, COPS3, COPS6, COPS7B, COPS8, COQ10A, COQ10B,
COQ2, COQ9, CORO1C, CORO2B, CORO6, CORO7, CORT, COX11, COX14, COX15, COX16, COX18, COX19, COX20, COX4I1, COX6C, COX7A2L, COX8BP, COXFA4, COXFA4L2, CPA1, CPAP, CPD, CPEB2, CPEB3,
CPED1, CPLX2, CPM, CPNE2, CPOX, CPQ, CPSF1, CPSF2, CPSF6, CPSF7, CPT2, CPZ, CR1L, CRABP2, CRACDL, CRADD, CRAMP1, CRAT, CRBN, CRCT1, CREBBP, CREBZF, CREG2, CRELD1, CRELD2,
CRH, CRIM1, CRIP2, CRK, CRLF1, CRLF2, CRLS1, CRMP1, CRNKL1, CRPPA, CRTAP, CRTC1, CRTC2, CRTC3, CRY1, CRY2, CRYAB, CRYBG1, CRYL1, CRYZL1, CSDC2, CSDE1, CSE1L, CSF1, CSF2RA,
CSGALNACT2, CSK, CSNK1A1, CSNK1G2, CSNK2A1, CSPG5, CSPP1, CSRNP1, CSRNP2, CSRP1, CSTB, CSTF1, CSTF2, CTBP1, CTBP2, CTBS, CTCF, CTCFL, CTDSP1, CTDSP2, CTDSPL, CTF1, CTH, CTHRC1, CTIF,
CTNNA1, CTNNAL1, CTNNB1, CTRB1, CTSA, CTSB, CTSD, CTTN, CTU2, CTXN1, CUEDC1, CUL1, CUL2, CUL4A, CUL5, CUTA, CUTC, CUX1, CWC15, CWC25, CWH43, CX3CL1, CXADR, CXCL12, CXCL14,
CXXC5, CYB561, CYB5B, CYB5D1, CYBA, CYCS, CYP1B1, CYP20A1, CYP24A1, CYP26A1, CYP26C1, CYP2U1, CYP46A1, CYP51A1, CYP8B1, CYREN, CYRIA, CYRIB, CYSTM1, CYTH3, CZIB, DAAM2, DACT1, DACT2, DACT3,
DAG1, DAGLA, DALRD3, DAND5, DAP, DAP3, DAPK2, DAXX, DAZAP2, DBF4, DBN1, DBNDD1, DBNDD2, DBR1, DCAF1, DCAF10, DCAF13, DCAF5, DCAF6, DCAF8, DCAKD, DCBLD2, DCHS1, DCK, DCLK1,
DCLRE1A, DCLRE1B, DCLRE1C, DCP1A, DCP1B, DCPH1, DCPS, DCTN5, DCUN1D2, DDAH1, DDAH2, DDB1, DDHD1, DDHD2, DDI2, DDIT4, DDN, DDOST, DDR1, DDX10, DDX11, DDX17, DDX18, DDX20, DDX21,
DDX23, DDX27, DDX28, DDX42, DDX50, DDX51, DDX54, DDX55, DDX59, DDX6, DEAF1, DEDD2, DEF6, DEF8, DEGS1, DENND10, DENND11, DENND1A, DENND1B, DENND2A, DENND2B, DENND3, DENND4A, DENND4C, DENND5A,
DENND5B, DENND6A, DENND6B, DEPDC1B, DEPTOR, DERL1, DES, DESI1, DET1, DFFB, DGAT1, DGAT2, DGCR2, DGCR8, DGKA, DGKD, DGKE, DGKZ, DGUOK, DHCR24, DHODH, DHRS13, DHRS3, DHRS7, DHX16,
DHX30, DHX32, DHX33, DHX40, DHX57, DHX9, DIABLO, DIAPH1, DICER1, DIP2B, DIP2C, DIPK1A, DIPK1B, DIPK2A, DIRAS2, DIS3L, DIS3L2, DISP2, DIXDC1, DLAT, DLEU7, DLG5, DLGAP2, DLGAP3, DLGAP4,
DLK1, DLL1, DLST, DLX1, DLX3, DMAC2L, DMPK, DMRT2, DMRT3, DMRTA1, DMTF1, DMXL1, DMXL2, DNAAF1, DNAAF11, DNAAF2, DNAAF5, DNAAF9, DNAH10, DNAJA1, DNAJA2, DNAJB1, DNAJB11, DNAJB12, DNAJB14,
DNAJB4, DNAJB5, DNAJB6, DNAJC1, DNAJC11, DNAJC14, DNAJC15, DNAJC17, DNAJC19, DNAJC2, DNAJC25, DNAJC27, DNAJC5, DNAJC7, DNAL1, DNAL4, DNASE1L3, DND1, DNER, DNLZ, DNM1L, DNM3, DNMBP, DNMT3A, DNMT3B,
DNMT3L, DNPH1, DOC2A, DOC2B, DOCK3, DOCK4, DOCK6, DOCK7, DOCK8, DOCK9, DOK1, DOK3, DOK6, DOK7, DOLK, DOP1A, DOP1B, DORIP1, DOT1L, DPAGT1, DPCD, DPF3, DPH1, DPH2, DPH5,
DPH6, DPH7, DPM1, DPP3, DPP9, DPY19L1, DPY19L3, DPY19L4, DPYS, DPYSL2, DPYSL4, DRAM1, DRAP1, DRAXIN, DRC10, DRC12, DRC3, DRC8, DRD4, DRG1, DRG2, DROSHA, DSCAM, DSCR8, DSE,
DSG2, DSN1, DSP, DST, DSTN, DSTYK, DTD1, DTD2, DTNA, DTWD1, DTWD2, DTX1, DTX4, DTYMK, DUOX2, DUOXA2, DUS2, DUS3L, DUS4L, DUSP1, DUSP10, DUSP11, DUSP12, DUSP13B, DUSP2,
DUSP22, DUSP23, DUSP28, DUSP3, DUSP4, DUSP5, DUSP6, DUSP8, DUSP9, DUT, DVL1, DVL2, DVL3, DYM, DYNC1H1, DYNC1LI1, DYNC1LI2, DYNC2I2, DYNLL1, DYNLT4, DYRK1A, DYRK1B, DYRK2, E2F1, E2F2,
E2F3, E2F4, E2F5, E2F6, E2F8, E4F1, EAF1, EAPP, EARS2, EBF1, EBI3, EBPL, ECE1, ECE2, ECEL1, ECHDC1, ECHDC3, ECI1, ECPAS, ECT2, EDC4, EDEM1, EDEM2, EDEM3, EDF1,
EDIL3, EEF1A1, EEF1AKMT2, EEF2, EEF2K, EEF2KMT, EEFSEC, EEIG1, EEPD1, EFCAB14, EFCAB8, EFCC1, EFEMP2, EFHC1, EFNA3, EFNA5, EFNB2, EFR3A, EGLN1, EGLN3, EGR1, EGR2, EGR4, EHBP1, EHBP1L1,
EHMT1, EHMT2, EI24, EID1, EID2, EIF1AD, EIF1AX, EIF1B, EIF2AK1, EIF2AK3, EIF2B1, EIF2B3, EIF2B4, EIF2B5, EIF2D, EIF3A, EIF3B, EIF3C, EIF3E, EIF3G, EIF3I, EIF3L, EIF4A1, EIF4B, EIF4E2,
EIF4EBP1, EIF4EBP2, EIF4ENIF1, EIF4G2, EIF4H, EIF5, EIF5A, EIF5A2, EIF5B, ELAC1, ELAC2, ELANE, ELF1, ELFN1, ELFN2, ELK4, ELL, ELL2, ELMO2, ELMOD2, ELOA, ELOVL1, ELOVL4, ELOVL6, ELOVL7,
EMC1, EMC10, EMC2, EMC6, EMC8, EMC9, EME2, EMID1, EMILIN3, EML3, EML5, EMP2, EMP3, EN1, ENAH, ENC1, ENDOD1, ENDOG, ENKUR, ENO1, ENO3, ENOPH1, ENOX1, ENPP4, ENPP5,
ENTPD4, ENTPD5, ENTR1, ENTREP1, ENTREP2, ENTREP3, ENY2, EOGT, EP300, EP400, EPB41L2, EPB41L3, EPB41L4A, EPB41L4B, EPB41L5, EPC2, EPCAM, EPCIP, EPG5, EPHA10, EPHA2, EPHA8, EPHB1, EPHB2, EPHB3,
EPHB6, EPM2AIP1, EPN1, EPN2, EPOP, EPOR, EPRS1, EPS15, EPS15L1, EPS8L2, ERBB2, ERBB3, ERC1, ERCC2, ERCC4, ERCC6L2, ERF, ERFE, ERG28, ERGIC2, ERGIC3, ERI1, ERI3, ERICH1, ERICH6,
ERLEC1, ERLIN1, ERLIN2, ERMP1, ERN1, ERO1A, ERP29, ERP44, ERRFI1, ESCO1, ESPL1, ESPN, ESPNL, ESRP2, ESRRA, ESYT1, ESYT2, ETAA1, ETF1, ETFB, ETFDH, ETNK1, ETS1, ETS2, ETV3,
ETV4, ETV6, EVA1B, EVC, EVC2, EVI5L, EVL, EWSR1, EXD2, EXOC2, EXOC3, EXOC3L1, EXOC3L4, EXOC4, EXOC5, EXOC6, EXOC6B, EXOC8, EXOSC1, EXOSC10, EXOSC3, EXOSC4, EXOSC6, EXOSC7, EXOSC8,
EXOSC9, EXT1, EXT2, EYA1, EYA3, EYA4, EZH1, EZR, F10, F2, F2R, F2RL1, F2RL3, F5, F8A1, FA2H, FAAH, FABP5, FADD, FADS1, FADS2, FAF1, FAHD1, FAM110A, FAM110B,
FAM114A1, FAM114A2, FAM117A, FAM117B, FAM120C, FAM131A, FAM131C, FAM133B, FAM13B, FAM162A, FAM163A, FAM163B, FAM167B, FAM168B, FAM171A1, FAM171A2, FAM171B, FAM174A, FAM174C, FAM178B, FAM181B, FAM185A, FAM187B, FAM193A, FAM193B,
FAM204A, FAM20C, FAM220A, FAM221A, FAM222A, FAM227A, FAM228A, FAM234B, FAM241A, FAM241B, FAM3C, FAM43A, FAM43B, FAM53A, FAM53B, FAM53C, FAM76A, FAM78A, FAM89B, FAM8A1, FAM91A1, FANCF, FANCI, FANCM, FANK1,
FAR1, FARP1, FARP2, FARS2, FARSA, FASTKD4, FASTKD5, FAT1, FAT4, FAU, FAXC, FBH1, FBLL1, FBLN1, FBN1, FBN2, FBP2, FBRSL1, FBXL13, FBXL14, FBXL15, FBXL16, FBXL17, FBXL19, FBXL2,
FBXL20, FBXL22, FBXL3, FBXL5, FBXL6, FBXL7, FBXL8, FBXO10, FBXO17, FBXO21, FBXO22, FBXO25, FBXO27, FBXO28, FBXO30, FBXO31, FBXO32, FBXO33, FBXO34, FBXO36, FBXO46, FBXO6, FBXO9, FBXW8, FBXW9,
FCHO2, FCHSD2, FDFT1, FDPS, FDX1, FDX2, FECH, FEM1A, FEM1B, FEM1C, FERMT1, FERMT2, FERRY3, FEZ2, FFAR4, FGF11, FGF18, FGF19, FGF21, FGF22, FGF3, FGF4, FGF5, FGF9, FGFBP3,
FGFR1, FGFR2, FGFR3, FGFR4, FHDC1, FHIP1B, FHIP2A, FHL1, FHL2, FHL3, FHOD3, FICD, FIG4, FIGN, FIGNL1, FILIP1, FIRRM, FITM1, FIZ1, FJX1, FKBP10, FKBP11, FKBP1A, FKBP2, FKBP3,
FKBP4, FKBP5, FKBP9, FKTN, FLCN, FLII, FLNB, FLOT2, FLT1, FLT3, FLYWCH1, FMC1, FMN1, FMNL2, FMNL3, FNDC10, FNDC3A, FNDC3B, FNDC5, FNIP1, FNTB, FOCAD, FOS, FOSL1, FOSL2,
FOXB2, FOXC1, FOXC2, FOXD1, FOXD2, FOXD3, FOXE3, FOXF2, FOXH1, FOXJ3, FOXK1, FOXL2, FOXN2, FOXO1, FOXO3, FOXO6, FOXP4, FOXQ1, FOXRED2, FOXS1, FPGS, FRA10AC1, FRAS1, FRAT2, FRMD5,
FRMD6, FRMPD1, FRS2, FRS3, FRZB, FSAF1, FSCN1, FSD1, FSD2, FST, FSTL4, FTL, FUBP1, FUNDC2, FUOM, FUS, FUT1, FUT2BP, FUT4, FUT8, FUT9, FUZ, FXN, FXR2, FYN,
FZD1, FZD2, FZD3, FZD5, FZD8, FZD9, FZR1, G0S2, G2E3, G3BP1, G3BP2, GAB1, GAB2, GABPB1, GABRB2, GABRD, GAD2, GADD45A, GADD45B, GADD45G, GADD45GIP1, GAK, GAL, GALE, GALNS,
GALNT1, GALNT11, GALNT16, GALNT18, GALNT2, GALNT6, GALNT9, GALR1, GALR3, GALT, GAMT, GAN, GAPDH, GAPVD1, GAR1, GAREM1, GARIN5A, GARS1, GAS1, GAS2, GAS2L1, GATA2, GATA3, GATAD1, GATAD2A,
GATC, GATD1, GATM, GBE1, GBX1, GBX2, GCA, GCAT, GCC1, GCDH, GCLC, GCLM, GCN1, GCNT4, GCNT7, GDA, GDE1, GDF1, GDF10, GDF11, GDF15, GDI1, GDNF, GDPD1, GDPD5,
GEM, GEMIN2, GEN1, GET1, GET4, GFER, GFI1, GFOD1, GFPT1, GFRA1, GFRA3, GFRA4, GGA1, GGA2, GGACT, GGCT, GGCX, GGNBP2, GHITM, GHR, GHRL, GHSR, GID4, GIGYF2, GINS1,
GIPC3, GIT1, GIT2, GJA3, GJB2, GJD3, GJD4, GK5, GLB1, GLE1, GLIPR2, GLIS2, GLIS3, GLO1, GLOD4, GLP1R, GLP2R, GLRB, GLRX, GLRX2, GLRX3, GLRX5, GLS, GLS2, GLT8D1,
GLT8D2, GLTP, GLTPD2, GLUL, GLYCTK, GLYR1, GM2A, GMCL1, GMDS, GMEB2, GMIP, GMPR, GMPS, GNA11, GNA12, GNAI1, GNAI3, GNAO1, GNAQ, GNAS-AS1, GNAZ, GNB1, GNB1L, GNB2, GNB4,
GNB5, GNE, GNG12, GNG4, GNG5, GNL2, GNL3, GNMT, GNPAT, GNPDA1, GNPNAT1, GNPTAB, GOLGA4, GOLGA5, GOLGA7, GOLIM4, GOLM2, GON7, GOPC, GORASP1, GORASP2, GOT2, GP1BB, GP5, GPAA1,
GPAM, GPATCH2L, GPATCH8, GPBP1, GPC1, GPC2, GPC6, GPCPD1, GPD1, GPD1L, GPHN, GPM6B, GPR107, GPR132, GPR135, GPR137C, GPR146, GPR150, GPR153, GPR156, GPR157, GPR158, GPR176, GPR180, GPR20
